basic amino acid transmembrane transporter activity
Xenopus laevis, Gene Ontology annotations

Enables the transfer of basic amino acids from one side of a membrane to the other. Basic amino acids have side chains with a positive charge at pH 7.3.

Identifier: GO:0015174
Synonyms: basic amino acid permease activity
Parent terms: is a amino acid transmembrane transporter activity
Child terms with annotated genes: L-histidine transmembrane transporter activity (2); L-lysine transmembrane transporter activity (1); L-arginine transmembrane transporter activity (7)
Aspect: molecular function
Evidence codes: IEA electronic annotation

Genes annotated directly: enables, IEA (6):
slc25a29.L, slc25a29.S, slc66a1l.L, slc66a1.L, slc66a1l.S, XB5947741.L

Further genes annotated to more specific terms (9):
- slc15a4.L (solute carrier family 15 member 4 L homeolog)
- slc15a4.S (solute carrier family 15 member 4 S homeolog)
- slc7a1.L (solute carrier family 7 (cationic amino acid transporter, y+ system), member 1 L homeolog)
- slc7a1.S (solute carrier family 7 (cationic amino acid transporter, y+ system), member 1 S homeolog)
- slc7a2.2.L (solute carrier family 7 (cationic amino acid transporter, y+ system), member 2, gene 2 L homeolog)
- slc7a2.L (solute carrier family 7 member 2 gene 1 L homeolog)
- slc7a2.S (solute carrier family 7 member 2 gene 1 S homeolog)
- slc7a3.L (solute carrier family 7 member 3 L homeolog)
- slc7a6.L (solute carrier family 7 (amino acid transporter light chain, y+L system), member 6 L homeolog)
